GO term: GDP-L-fucose synthase activity
Species: Canis lupus familiaris
Database: Gene Ontology annotations
Description: Catalysis of the reaction: GDP-L-fucose + NAD+ = GDP-4-dehydro-6-deoxy-D-mannose + NADH + H+.
Identifier: GO:0050577
Parent terms: is a oxidoreductase activity, acting on the CH-OH group of donors, NAD or NADP as acceptor
Aspect: molecular function
Evidence codes: IEA electronic annotation

Genes annotated directly (1):
- GFUS (GDP-L-fucose synthase): enables, IEA
